Disease: parasitic helminthiasis infectious disease
Species: Xenopus tropicalis
Database: Alliance of Genome Resources disease annotations
Description: A parasitic infectious disease that occurs when part of the body is infested with parasitic worms such as cestodes, nematodes and trematodes.
Identifier: DOID:883
Synonyms: helminthiases; helminthiasis; helminth infection; helminthosis; nematomorpha infection; nematomorpha infections
Parent terms: is a parasitic infectious disease
Child terms with annotated genes: hymenolepiasis (2); trichostrongyloidiasis (1); clonorchiasis (2); echinococcosis (14); Nematode Infections (3); Trematode Infections (13); Cestode Infections (14)
Evidence codes: IEA electronic annotation

Associated genes (18):
- cyp1a1 (cytochrome P450 family 1 subfamily A member 1): marker via orthology, IEA based on Cyp1a1 (Rno)
- LOC100485197 (mucin-2): marker via orthology, IEA based on Muc2 (Rno)
- LOC100485319 (mucin-4): marker via orthology, IEA based on Muc4 (Rno)
- LOC100485356 (mucin-2): marker via orthology, IEA based on Muc2 (Rno)
- LOC100485405 (mucin-2): marker via orthology, IEA based on Muc2 (Rno)
- LOC100490280 (mucin-2): marker via orthology, IEA based on Muc2 (Rno)
- LOC100492329 (mucin-2): marker via orthology, IEA based on Muc2 (Rno)
- LOC100494113 (mucin-2): marker via orthology, IEA based on Muc2 (Rno)
- LOC100494747 (mucin-2): marker via orthology, IEA based on Muc2 (Rno)
- LOC100497756 (mucin-2): marker via orthology, IEA based on Muc2 (Rno)
- LOC100498223 (mucin-2): marker via orthology, IEA based on Muc2 (Rno)
- LOC100498375 (mucin-2): marker via orthology, IEA based on Muc2 (Rno)
- LOC108647333 (mucin-2-like): marker via orthology, IEA based on Muc5ac (Rno)
- muc2 (mucin 2, oligomeric mucus/gel-forming): marker via orthology, IEA based on Muc2 (Rno)
- muc4 (mucin 4, cell surface associated): marker via orthology, IEA based on Muc4 (Rno)
- muc4.2 (mucin 4 gene 2): marker via orthology, IEA based on Muc4 (Rno)
- muc5ac (mucin 5AC, oligomeric mucus/gel-forming): marker via orthology, IEA based on Muc5ac (Rno)
- tnfrsf1a (TNF receptor superfamily member 1A): marker via orthology, IEA based on Tnfrsf1a (Rno)

Further genes annotated to more specific terms (30):
- abo (ABO, alpha 1-3-N-acetylgalactosaminyltransferase and alpha 1-3-galactosyltransferase)
- abo.2 (ABO, alpha 1-3-N-acetylgalactosaminyltransferase and alpha 1-3-galactosyltransferase gene 2)
- abo.4 (ABO, alpha 1-3-N-acetylgalactosaminyltransferase and alpha 1-3-galactosyltransferase gene 4)
- actr3 (ARP3 actin-related protein 3 homolog)
- bud31 (BUD31 homolog)
- cd86 (T-lymphocyte activation antigen CD86)
- ctla4 (cytotoxic T-lymphocyte associated protein 4)
- ctsb (cathepsin B)
- fas (Fas cell surface death receptor)
- faslg (Fas ligand)
- foxp1 (forkhead box P1)
- glud1 (glutamate dehydrogenase 1)
- havcr1 (hepatitis A virus cellular receptor 1)
- igf2 (insulin like growth factor 2)
- ihh (indian hedgehog)
- krt18 (keratin 18, type I, gene 1)
- LOC100485927 (toll-like receptor 2 type-2)
- LOC100491571 (histo-blood group ABO system transferase)
- LOC100491742 (histo-blood group ABO system transferase)
- LOC100491908 (histo-blood group ABO system transferase)
- LOC100492907 (histo-blood group ABO system transferase)
- LOC101734865 (histo-blood group ABO system transferase)
- LOC116406760 (histo-blood group ABO system transferase-like)
- mhc2-daa (major histocompatibility complex, class II, DA alpha)
- mhc2-dab (major histocompatibility complex, class II, DA beta)
- pdcd1 (programmed cell death 1)
- serpinf1 (serpin peptidase inhibitor, clade F (alpha-2 antiplasmin, pigment epithelium derived factor), member 1)
- slc17a8 (solute carrier family 17 (vesicular glutamate transporter), member 8)
- stat6 (signal transducer and activator of transcription 6)
- tlr2 (toll like receptor 2)
